DPF2 (double PHD fingers 2) (part 4 of 4)
Homo sapiens, TFLink, small- and large-scale evidence

Targets, continued:
SIGIRR, SIGLEC10, SIGLEC12, SIGLEC14, SIGLEC15, SIGLEC5, SIGLEC6, SIGLEC8, SIGLECL1, SIGMAR1, SIK2, SIK3, SIKE1, SIL1, SIM1, SIM2, SIMC1, SIN3A, SIN3B, SINHCAF, SIPA1, SIPA1L1, SIPA1L3, SIRAL1, SIRAL2,
SIRPA, SIRPB1, SIRPB2, SIRPG, SIRT1, SIRT2, SIRT3, SIRT4, SIRT5, SIRT6, SIRT7, SIT1, SIVA1, SIX1, SIX2, SIX3, SIX4, SIX5, SKA1, SKA2, SKA3, SKAP2, SKI, SKIC2, SKIC3,
SKIC8, SKIDA1, SKIL, SKP1, SKP2, SLA, SLA2, SLAIN1, SLAIN2, SLAMF1, SLAMF6, SLAMF7, SLAMF8, SLAMF9, SLBP, SLC10A3, SLC10A4, SLC10A7, SLC11A2, SLC12A2, SLC12A4, SLC12A5, SLC12A6, SLC12A7, SLC12A8,
SLC12A9, SLC13A4, SLC14A1, SLC15A2, SLC15A3, SLC15A4, SLC16A1, SLC16A11, SLC16A13, SLC16A14, SLC16A3, SLC16A5, SLC16A6, SLC16A7, SLC16A9, SLC17A2, SLC17A5, SLC17A7, SLC17A9, SLC18A1, SLC18B1, SLC19A1, SLC19A2, SLC19A4P, SLC1A3,
SLC1A4, SLC1A5, SLC20A1, SLC20A2, SLC22A11, SLC22A13, SLC22A15, SLC22A16, SLC22A17, SLC22A23, SLC22A31, SLC22A4, SLC22A5, SLC22A7, SLC23A1, SLC23A2, SLC23A3, SLC24A1, SLC24A2, SLC24A4, SLC25A1, SLC25A10, SLC25A11, SLC25A12, SLC25A13,
SLC25A14, SLC25A15, SLC25A16, SLC25A17, SLC25A18, SLC25A19, SLC25A20, SLC25A21, SLC25A22, SLC25A23, SLC25A24, SLC25A25, SLC25A26, SLC25A27, SLC25A28, SLC25A29, SLC25A3, SLC25A30, SLC25A32, SLC25A33, SLC25A35, SLC25A36, SLC25A37, SLC25A38, SLC25A39,
SLC25A4, SLC25A40, SLC25A42, SLC25A43, SLC25A44, SLC25A45, SLC25A46, SLC25A5, SLC25A51, SLC25A53, SLC25A6, SLC26A1, SLC26A10P, SLC26A11, SLC26A2, SLC26A4, SLC26A5, SLC26A6, SLC26A8, SLC26A9, SLC27A1, SLC27A2, SLC27A3, SLC27A4, SLC27A5,
SLC29A1, SLC29A2, SLC29A3, SLC29A4, SLC2A1, SLC2A10, SLC2A11, SLC2A12, SLC2A13, SLC2A14, SLC2A3, SLC2A4, SLC2A4RG, SLC2A5, SLC2A9, SLC30A1, SLC30A4, SLC30A5, SLC30A6, SLC30A7, SLC30A9, SLC31A1, SLC31A2, SLC32A1, SLC33A1,
SLC33A2, SLC34A1, SLC35A2, SLC35A3, SLC35A4, SLC35A5, SLC35B1, SLC35B2, SLC35B3, SLC35B4, SLC35C1, SLC35D1, SLC35D2, SLC35D4, SLC35E1, SLC35E2A, SLC35E2B, SLC35E3, SLC35E4, SLC35F2, SLC35F3, SLC35F5, SLC35F6, SLC35G1, SLC35G2,
SLC35G6, SLC35H1, SLC36A1, SLC36A3, SLC36A4, SLC37A1, SLC37A2, SLC37A3, SLC38A1, SLC38A10, SLC38A12, SLC38A2, SLC38A5, SLC38A6, SLC38A8, SLC38A9, SLC39A1, SLC39A10, SLC39A11, SLC39A13, SLC39A14, SLC39A2, SLC39A3, SLC39A4, SLC39A6,
SLC39A7, SLC39A8, SLC39A9, SLC3A2, SLC40A1, SLC41A1, SLC41A2, SLC41A3, SLC43A1, SLC43A2, SLC43A3, SLC44A1, SLC44A2, SLC44A3, SLC44A4, SLC45A1, SLC45A2, SLC45A3, SLC45A4, SLC46A3, SLC47A1, SLC47A2, SLC48A1, SLC49A3, SLC49A4,
SLC4A1, SLC4A11, SLC4A1AP, SLC4A2, SLC4A3, SLC4A4, SLC4A5, SLC4A7, SLC4A8, SLC4A9, SLC50A1, SLC51A, SLC51B, SLC52A2, SLC52A3, SLC5A11, SLC5A2, SLC5A3, SLC5A5, SLC5A6, SLC60A1, SLC60A2, SLC61A1, SLC66A1, SLC66A2,
SLC66A3, SLC67A1, SLC67A1-AS, SLC67A2, SLC6A12, SLC6A17, SLC6A19, SLC6A4, SLC6A5, SLC6A6, SLC6A8, SLC6A9, SLC71A1, SLC71A2, SLC71A3P, SLC75A1, SLC7A1, SLC7A10, SLC7A11, SLC7A2, SLC7A4, SLC7A5, SLC7A6, SLC7A6OS, SLC7A7,
SLC7A8, SLC8A1, SLC8A2, SLC8B1, SLC9A1, SLC9A2, SLC9A3, SLC9A4, SLC9A5, SLC9A6, SLC9A7, SLC9A8, SLC9B1, SLC9B2, SLC9C2, SLC9D1, SLCO2A1, SLCO2B1, SLCO3A1, SLCO4A1, SLCO4C1, SLF1, SLF2, SLFN11, SLFN12,
SLFN12L, SLFN13, SLFN14, SLFN5, SLIRP, SLIRP-OT1, SLITRK5, SLK, SLMAP, SLPI, SLTM, SLU7, SLURP1, SLURP2, SLX4, SLX4IP, SLX9, SMAD1, SMAD2, SMAD3, SMAD4, SMAD5, SMAD6, SMAD7, SMAD9,
SMAGP, SMAP1, SMAP2, SMARCA1, SMARCA2, SMARCA4, SMARCA5, SMARCAD1, SMARCAL1, SMARCB1, SMARCC1, SMARCC2, SMARCD1, SMARCD2, SMARCD3, SMC1A, SMC1B, SMC2, SMC3, SMC4, SMC5, SMCHD1, SMCO1, SMCO2, SMCO4,
SMCR8, SMDT1, SMG1, SMG5, SMG6, SMG7, SMG8, SMG9, SMIM1, SMIM10, SMIM10L1, SMIM10L2A, SMIM10L2B, SMIM12, SMIM13, SMIM14, SMIM15, SMIM19, SMIM20, SMIM22, SMIM26, SMIM29, SMIM3, SMIM30, SMIM35,
SMIM36, SMIM5, SMIM7, SMIM8, SMIM9, SMKR1, SMNDC1, SMO, SMOX, SMPD1, SMPD2, SMPD4, SMPDL3B, SMPX, SMS, SMTN, SMU1, SMUG1, SMURF1, SMURF2, SMYD2, SMYD3, SMYD4, SMYD5, SNAI1,
SNAI2, SNAI3, SNAP23, SNAP25, SNAP29, SNAP47, SNAP91, SNAPC2, SNAPC3, SNAPC4, SNAPC5, SNAPIN, SNCA, SNCB, SNCG, SND1, SNED1, SNF8, SNN, SNORC, SNPH, SNRK, SNRNP200, SNRNP25, SNRNP27,
SNRNP35, SNRNP40, SNRNP48, SNRNP70, SNRPA, SNRPA1, SNRPB, SNRPB2, SNRPC, SNRPD1, SNRPD2, SNRPD3, SNRPE, SNRPF, SNRPG, SNTA1, SNTB1, SNTB2, SNTG1, SNU13, SNUPN, SNW1, SNX1, SNX10, SNX11,
SNX12, SNX13, SNX14, SNX15, SNX16, SNX17, SNX18, SNX19, SNX2, SNX20, SNX21, SNX22, SNX24, SNX25, SNX27, SNX29, SNX3, SNX30, SNX32, SNX33, SNX4, SNX5, SNX6, SNX7, SNX8,
SNX9, SOAT1, SOAT2, SOBP, SOCS1, SOCS2, SOCS3, SOCS4, SOCS5, SOCS6, SOCS7, SOD1, SOD2, SOHLH2, SON, SORBS1, SORBS2, SORBS3, SORCS2, SORD, SORL1, SORT1, SOS1, SOS2, SOSTDC1,
SOWAHC, SOWAHD, SOX12, SOX13, SOX15, SOX18, SOX2, SOX5, SOX6, SOX7, SOX8, SP1, SP100, SP110, SP140, SP140L, SP2, SP3, SP4, SP5, SP6, SP7, SP8, SP9, SPA17,
SPACA3, SPACA5, SPACA6, SPACA9, SPACDR, SPAG1, SPAG17, SPAG4, SPAG5, SPAG7, SPAG8, SPAG9, SPARC, SPART, SPAST, SPATA1, SPATA12, SPATA13, SPATA17, SPATA2, SPATA20, SPATA21, SPATA24, SPATA2L, SPATA31G1,
SPATA31H1, SPATA6, SPATA7, SPATA9, SPATC1, SPATC1L, SPATS1, SPATS2, SPATS2L, SPC24, SPCS1, SPCS2, SPCS3, SPDEF, SPDYA, SPDYC, SPECC1, SPECC1L, SPEF1, SPEF2, SPEG, SPEN, SPESP1, SPG11, SPG21,
SPG7, SPHK1, SPHK2, SPI1, SPIB, SPIDR, SPIN1, SPIN2B, SPIN3, SPIN4, SPINDOC, SPINK4, SPINT2, SPIRE1, SPIRE2, SPMAP2L, SPMIP3, SPMIP4, SPMIP5, SPMIP8, SPN, SPNS1, SPNS2, SPNS3, SPOCD1,
SPOCK1, SPOCK2, SPOCK3, SPON2, SPOP, SPOPL, SPOUT1, SPP1, SPPL2A, SPPL2B, SPPL3, SPR, SPRED1, SPRED2, SPRED3, SPRING, SPRR2A, SPRR2D, SPRTN, SPRY1, SPRY2, SPRY3, SPRY4, SPRYD3, SPRYD4,
SPRYD7, SPSB1, SPSB2, SPSB3, SPSB4, SPTA1, SPTAN1, SPTB, SPTBN1, SPTBN2, SPTBN4, SPTBN5, SPTLC1, SPTSSA, SPTSSB, SPTY2D1, SQLE, SQOR, SQSTM1, SRA1, SRBD1, SRC, SRCAP, SRCIN1, SRD5A1,
SRD5A3, SREBF1, SREBF2, SREK1, SREK1IP1, SRF, SRFBP1, SRGAP1, SRGAP2, SRGAP2B, SRGAP2C, SRGAP3, SRGN, SRI, SRL, SRM, SRP14, SRP19, SRP54, SRP68, SRP72, SRP9, SRPK1, SRPK2, SRPK3,
SRPRA, SRPRB, SRPX2, SRR, SRRD, SRRM1, SRRM2, SRRM3, SRRM5, SRRT, SRSF1, SRSF10, SRSF11, SRSF2, SRSF3, SRSF4, SRSF5, SRSF6, SRSF7, SRSF8, SRSF9, SRXN1, SS18, SS18L1, SS18L2,
SSB, SSBP1, SSBP2, SSBP3, SSBP4, SSC4D, SSC5D, SSH1, SSH2, SSH3, SSMEM1, SSNA1, SSR1, SSR3, SSR4, SSRP1, SSTR2, SSTR3, SSTR5, SSU72, SSX2IP, ST13, ST20, ST3GAL1, ST3GAL2,
ST3GAL3, ST3GAL4, ST3GAL5, ST3GAL6, ST6GAL1, ST6GALNAC1, ST6GALNAC2, ST6GALNAC4, ST6GALNAC6, ST7, ST7L, ST8SIA1, ST8SIA4, ST8SIA6, STAC2, STAC3, STAG1, STAG2, STAG3, STAM, STAM2, STAMBP, STAP1, STAP2, STAR,
STARD10, STARD13, STARD3, STARD3NL, STARD4, STARD5, STARD6, STARD7, STARD9, STAT1, STAT2, STAT3, STAT5A, STAT5B, STAT6, STAU1, STAU2, STBD1, STC2, STEAP1, STEAP1B, STEAP3, STEAP4, STEEP1, STIL,
STIM1, STIM2, STIMATE, STIMATE-MUSTN1, STING1, STIP1, STK10, STK11, STK11IP, STK16, STK17A, STK17B, STK24, STK25, STK26, STK3, STK32B, STK32C, STK33, STK35, STK36, STK38, STK38L, STK39, STK4,
STK40, STKLD1, STMN1, STMN3, STMN4, STMP1, STN1, STOM, STOML1, STOML2, STON1, STON2, STOX1, STPG1, STPG4, STRA6, STRADA, STRADB, STRBP, STRIP2, STRN, STRN3, STRN4, STT3A, STT3B,
STUB1, STX10, STX11, STX12, STX16, STX16-NPEPL1, STX17, STX18, STX19, STX1A, STX2, STX3, STX4, STX5, STX6, STX7, STX8, STXBP1, STXBP2, STXBP3, STXBP4, STXBP5, STXBP5L, STYK1, STYX,
STYXL1, SUB1, SUCLA2, SUCLG1, SUCLG2, SUCNR1, SUCO, SUDS3, SUFU, SUGCT, SUGP2, SUGT1, SULF2, SULT1A2, SULT1B1, SULT2A1, SULT2B1, SULT4A1, SULT6B1, SUMF1, SUMF2, SUMO1, SUMO2, SUMO3, SUN1,
SUN2, SUN3, SUOX, SUPT16H, SUPT20H, SUPT3H, SUPT4H1, SUPT5H, SUPT6H, SUPT7L, SUPV3L1, SURF1, SURF2, SURF4, SURF6, SUSD1, SUSD3, SUSD6, SUV39H1, SUV39H2, SUZ12, SV2B, SVBP, SVIL, SVIP,
SVOP, SVOPL, SWAP70, SWI5, SWSAP1, SWT1, SYAP1, SYBU, SYCE1, SYCE1L, SYCE2, SYCE3, SYCN, SYCP2, SYCP2L, SYDE2, SYF2, SYK, SYMPK, SYN1, SYN3, SYNC, SYNCRIP, SYNE1, SYNE2,
SYNE3, SYNE4, SYNGAP1, SYNGR1, SYNGR2, SYNGR3, SYNGR4, SYNJ1, SYNJ2, SYNJ2BP, SYNJ2BP-COX16, SYNM, SYNPO, SYNPO2, SYNPO2L, SYNRG, SYP, SYPL1, SYPL2, SYS1, SYS1-DBNDD2, SYT1, SYT10, SYT11, SYT12,
SYT17, SYT3, SYT5, SYT7, SYT8, SYTL1, SYTL2, SYTL3, SYTL5, SYVN1, SZRD1, SZT2, TAB1, TAB2, TAB3, TAC1, TAC4, TACC1, TACC2, TACC3, TACO1, TACR2, TADA1, TADA2B, TADA3,
TAF1, TAF10, TAF11, TAF12, TAF13, TAF15, TAF1A, TAF1B, TAF1C, TAF1D, TAF2, TAF3, TAF4, TAF4B, TAF5, TAF5L, TAF6, TAF6L, TAF7, TAF8, TAF9, TAF9B, TAFA2, TAFA4, TAFA5,
TAFAZZIN, TAGAP, TAGLN, TAGLN2, TAL1, TALDO1, TAMALIN, TAMM41, TANC2, TANGO2, TANGO6, TANK, TAOK1, TAOK2, TAOK3, TAP1, TAP2, TAPBP, TAPBPL, TAPT1, TARBP1, TARBP2, TARDBP, TARS1, TARS2,
TARS3, TAS1R1, TAS1R3, TAS2R14, TASL, TASOR, TASOR2, TASP1, TATDN1, TATDN2, TATDN3, TAX1BP1, TBATA, TBC1D1, TBC1D10A, TBC1D10B, TBC1D10C, TBC1D12, TBC1D13, TBC1D14, TBC1D15, TBC1D16, TBC1D17, TBC1D19, TBC1D2,
TBC1D20, TBC1D22A, TBC1D22B, TBC1D23, TBC1D24, TBC1D25, TBC1D2B, TBC1D30, TBC1D31, TBC1D32, TBC1D4, TBC1D5, TBC1D7, TBC1D8, TBC1D9, TBC1D9B, TBCA, TBCB, TBCC, TBCCD1, TBCD, TBCE, TBCEL, TBCK, TBK1,
TBKBP1, TBL1X, TBL1XR1, TBL2, TBL3, TBP, TBPL1, TBR1, TBX1, TBX10, TBX18, TBX2, TBX21, TBX3, TBX4, TBX6, TBXA2R, TBXAS1, TCAF1, TCAF2C, TCAIM, TCAP, TCEA1, TCEA2, TCEAL1,
TCEAL8, TCEAL9, TCEANC, TCEANC2, TCERG1, TCF12, TCF19, TCF23, TCF24, TCF25, TCF3, TCF4, TCF7, TCF7L1, TCF7L2, TCFL5, TCHHL1, TCHP, TCIRG1, TCN1, TCN2, TCOF1, TCP1, TCP10L, TCP11,
TCP11L1, TCP11L2, TCTA, TCTN1, TCTN3, TDG, TDP1, TDP2, TDRD10, TDRD12, TDRD3, TDRD7, TDRKH, TDRP, TEAD1, TEAD2, TEAD3, TEAD4, TEC, TECPR1, TECPR2, TECR, TEDC1, TEDC2, TEF,
TEFM, TEK, TEKTIP1, TELO2, TEN1, TENM3, TENM4, TENT2, TENT4A, TENT4B, TENT5A, TENT5B, TENT5C, TEP1, TEPSIN, TERB2, TERF1, TERF2, TERF2IP, TERT, TES, TESC, TESK1, TESK2, TESMIN,
TESPA1, TET1, TET2, TET3, TEX10, TEX11, TEX14, TEX15, TEX19, TEX2, TEX22, TEX261, TEX264, TEX28, TEX30, TEX38, TEX44, TEX55, TEX9, TF, TFAM, TFAP2A, TFAP4, TFB1M, TFB2M,
TFCP2, TFCP2L1, TFDP1, TFDP2, TFE3, TFEB, TFEC, TFF1, TFF3, TFG, TFIP11, TFPI, TFPT, TFR2, TFRC, TG, TGDS, TGFA, TGFB1, TGFB2, TGFB3, TGFBI, TGFBR2, TGFBR3, TGFBRAP1,
TGIF1, TGIF2, TGIF2-RAB5IF, TGM2, TGM5, TGOLN2, TGS1, THADA, THAP1, THAP10, THAP11, THAP12, THAP2, THAP3, THAP4, THAP5, THAP6, THAP7, THAP8, THAP9, THBD, THBS1, THBS3, THBS4, THEM4,
THEM6, THG1L, THNSL1, THNSL2, THOC1, THOC2, THOC5, THOC6, THOC7, THOP1, THPO, THRA, THRAP3, THRB, THRSP, THSD4, THSD7A, THSD8, THTPA, THUMPD1, THUMPD2, THUMPD3, THY1, TIA1, TIAL1,
TIAM1, TICAM1, TICAM2, TICRR, TIFA, TIFAB, TIGAR, TIGD1, TIGD2, TIGD4, TIGD5, TIGD6, TIGD7, TIGIT, TIMCC, TIMD4, TIMELESS, TIMM10, TIMM10B, TIMM13, TIMM17A, TIMM17B, TIMM21, TIMM22, TIMM23,
TIMM29, TIMM44, TIMM50, TIMM8A, TIMM8B, TIMM9, TIMMDC1, TIMP1, TIMP2, TINAGL1, TINF2, TIPARP, TIPE1, TIPE2, TIPIN, TIPRL, TIRAP, TJAP1, TJP1, TJP2, TJP3, TK1, TK2, TKFC, TKT,
TKTL1, TLCD1, TLCD2, TLCD3A, TLCD3B, TLCD4, TLCD4-RWDD3, TLCD5, TLDC2, TLE1, TLE2, TLE3, TLE4, TLE5, TLE6, TLK1, TLK2, TLL2, TLN1, TLN2, TLNRD1, TLR1, TLR10, TLR3, TLR4,
TLR5, TLR6, TLR7, TLR8, TLR9, TM2D1, TM2D2, TM2D3, TM4SF1, TM4SF19, TM4SF4, TM6SF1, TM7SF2, TM7SF3, TM9SF1, TM9SF2, TM9SF3, TM9SF4, TMA16, TMA7, TMBIM1, TMBIM4, TMBIM6, TMC1, TMC4,
TMC6, TMC7, TMC8, TMCC1, TMCC2, TMCC3, TMCO1, TMCO2, TMCO4, TMCO6, TMED1, TMED10, TMED2, TMED3, TMED4, TMED5, TMED7, TMED8, TMED9, TMEFF1, TMEM100, TMEM101, TMEM102, TMEM105, TMEM106A,
TMEM106B, TMEM106C, TMEM107, TMEM109, TMEM11, TMEM114, TMEM116, TMEM117, TMEM119, TMEM120A, TMEM120B, TMEM121, TMEM121B, TMEM123, TMEM126A, TMEM126B, TMEM127, TMEM128, TMEM129, TMEM130, TMEM131, TMEM131L, TMEM132A, TMEM132B, TMEM134,
TMEM135, TMEM138, TMEM140, TMEM141, TMEM143, TMEM144, TMEM145, TMEM147, TMEM14A, TMEM14B, TMEM14C, TMEM150A, TMEM150B, TMEM154, TMEM156, TMEM158, TMEM160, TMEM161A, TMEM161B, TMEM164, TMEM165, TMEM167A, TMEM167B, TMEM168, TMEM169,
TMEM170A, TMEM170B, TMEM175, TMEM176A, TMEM179B, TMEM18, TMEM181, TMEM182, TMEM183A, TMEM184B, TMEM184C, TMEM185A, TMEM185B, TMEM186, TMEM187, TMEM190, TMEM192, TMEM198, TMEM200B, TMEM201, TMEM202, TMEM203, TMEM204, TMEM205, TMEM208,
TMEM209, TMEM210, TMEM212, TMEM214, TMEM216, TMEM217, TMEM218, TMEM219, TMEM220, TMEM221, TMEM222, TMEM223, TMEM229B, TMEM230, TMEM231, TMEM232, TMEM233, TMEM234, TMEM238, TMEM239, TMEM242, TMEM243, TMEM245, TMEM247, TMEM248,
TMEM25, TMEM250, TMEM253, TMEM254, TMEM255B, TMEM256, TMEM256-PLSCR3, TMEM258, TMEM259, TMEM26, TMEM260, TMEM263, TMEM265, TMEM266, TMEM267, TMEM268, TMEM273, TMEM33, TMEM35B, TMEM37, TMEM38A, TMEM38B, TMEM39A, TMEM39B, TMEM41A,
TMEM41B, TMEM42, TMEM43, TMEM44, TMEM45A, TMEM45B, TMEM50A, TMEM50B, TMEM51, TMEM52, TMEM52B, TMEM53, TMEM54, TMEM59, TMEM60, TMEM62, TMEM63A, TMEM63B, TMEM63C, TMEM64, TMEM65, TMEM68, TMEM69, TMEM70, TMEM71,
TMEM72, TMEM74, TMEM74B, TMEM78, TMEM79, TMEM80, TMEM82, TMEM86A, TMEM87A, TMEM87B, TMEM88, TMEM8B, TMEM9, TMEM91, TMEM92, TMEM94, TMEM97, TMEM9B, TMF1, TMIGD2, TMIGD3, TMOD1, TMOD2, TMOD3, TMPO,
TMPPE, TMPRSS11E, TMPRSS11F, TMPRSS12, TMPRSS13, TMPRSS15, TMPRSS3, TMPRSS4, TMPRSS7, TMPRSS9, TMSB10, TMSB4X, TMT1A, TMT1B, TMTC1, TMTC2, TMTC3, TMTC4, TMUB1, TMUB2, TMX1, TMX2, TMX3, TMX4, TNC,
TNF, TNFAIP1, TNFAIP2, TNFAIP3, TNFAIP6, TNFAIP8, TNFRSF10A, TNFRSF10B, TNFRSF10C, TNFRSF10D, TNFRSF11A, TNFRSF11B, TNFRSF12A, TNFRSF13C, TNFRSF14, TNFRSF17, TNFRSF18, TNFRSF19, TNFRSF1A, TNFRSF1B, TNFRSF21, TNFRSF25, TNFRSF8, TNFRSF9, TNFSF10,
TNFSF11, TNFSF12, TNFSF13, TNFSF13B, TNFSF14, TNFSF15, TNFSF4, TNFSF9, TNIK, TNIP1, TNIP2, TNK1, TNK2, TNKS, TNKS2, TNNC1, TNNC2, TNNI2, TNNI3, TNNI3K, TNNT1, TNPO1, TNPO2, TNPO3, TNRC18,
TNRC6A, TNRC6B, TNRC6C, TNS1, TNS2, TNS3, TNS4, TNXB, TOB1, TOB2, TOE1, TOGARAM1, TOGARAM2, TOLLIP, TOM1, TOM1L1, TOM1L2, TOMM20, TOMM20L, TOMM22, TOMM34, TOMM40, TOMM40L, TOMM5, TOMM6,
TOMM7, TOMM70, TONSL, TOP1, TOP1MT, TOP2A, TOP2B, TOP3A, TOP3B, TOP6BL, TOPBP1, TOPORS, TOR1A, TOR1AIP1, TOR1AIP2, TOR1B, TOR2A, TOR3A, TOR4A, TOX, TOX2, TOX4, TP53, TP53BP1, TP53BP2,
TP53I11, TP53I13, TP53I3, TP53INP1, TP53INP2, TP53RK, TP53TG5, TP73, TPBG, TPCN1, TPCN2, TPD52, TPD52L1, TPD52L2, TPGS1, TPGS2, TPH2, TPI1, TPK1, TPM1, TPM2, TPM3, TPM4, TPMT, TPP1,
TPP2, TPPP3, TPR, TPRA1, TPRG1, TPRKB, TPRN, TPST1, TPST2, TPT1, TPX2, TRA2A, TRA2B, TRABD, TRABD2A, TRABD2B, TRAC, TRADD, TRAF1, TRAF2, TRAF3, TRAF3IP2, TRAF3IP3, TRAF4, TRAF5,
TRAF6, TRAF7, TRAFD1, TRAIP, TRAJ10, TRAJ11, TRAJ12, TRAJ22, TRAJ23, TRAJ26, TRAJ35, TRAJ47, TRAJ56, TRAJ57, TRAJ6, TRAJ61, TRAJ7, TRAK1, TRAK2, TRAM1, TRAM2, TRAP1, TRAPPC1, TRAPPC10, TRAPPC11,
TRAPPC12, TRAPPC13, TRAPPC14, TRAPPC2, TRAPPC2B, TRAPPC2L, TRAPPC3, TRAPPC4, TRAPPC5, TRAPPC6A, TRAPPC6B, TRAPPC8, TRAPPC9, TRAV1-2, TRAV26-1, TRAV36DV7, TRAV5, TRBV14, TRBV30, TRBV5-1, TRBV6-1, TRBV6-7, TRBV7-3, TRDC, TRDJ1,
TRDMT1, TRDV2, TREM1, TREM2, TREML2, TREML4, TRERF1, TREX1, TREX2, TRGJP1, TRGJP2, TRGV1, TRGV10, TRGV2, TRGV3, TRGV4, TRGV5, TRGV8, TRGV9, TRHDE, TRIAP1, TRIB1, TRIB2, TRIB3, TRIL,
TRIM11, TRIM13, TRIM14, TRIM15, TRIM16, TRIM16L, TRIM17, TRIM2, TRIM21, TRIM22, TRIM23, TRIM24, TRIM25, TRIM26, TRIM27, TRIM28, TRIM29, TRIM3, TRIM31, TRIM32, TRIM33, TRIM34, TRIM35, TRIM36, TRIM37,
TRIM38, TRIM39, TRIM4, TRIM40, TRIM41, TRIM44, TRIM45, TRIM46, TRIM47, TRIM5, TRIM52, TRIM54, TRIM55, TRIM56, TRIM58, TRIM59, TRIM6, TRIM6-TRIM34, TRIM62, TRIM63, TRIM65, TRIM66, TRIM67, TRIM68, TRIM69,
TRIM7, TRIM72, TRIM8, TRIM9, TRIO, TRIOBP, TRIP10, TRIP11, TRIP12, TRIP13, TRIP4, TRIP6, TRIQK, TRIR, TRIT1, TRMO, TRMT1, TRMT10A, TRMT10B, TRMT10C, TRMT11, TRMT112, TRMT13, TRMT1L, TRMT2A,
TRMT2B, TRMT44, TRMT5, TRMT6, TRMT61A, TRMT61B, TRMU, TRNAU1AP, TRNP1, TRNT1, TROAP, TRPC1, TRPC4, TRPC4AP, TRPM1, TRPM2, TRPM3, TRPM4, TRPM7, TRPM8, TRPS1, TRPT1, TRPV2, TRPV3, TRPV4,
TRUB1, TRUB2, TSACC, TSC1, TSC2, TSC22D1, TSC22D2, TSC22D3, TSC22D4, TSEN15, TSEN2, TSEN34, TSEN54, TSFM, TSG101, TSGA10, TSGA13, TSHR, TSHZ1, TSHZ3, TSKU, TSLIG1, TSLIG2, TSLIG3A, TSLIG3B,
TSLIG3C, TSN, TSNARE1, TSNAX, TSNAX-DISC1, TSPAN1, TSPAN10, TSPAN12, TSPAN13, TSPAN14, TSPAN15, TSPAN16, TSPAN17, TSPAN18, TSPAN19, TSPAN3, TSPAN31, TSPAN32, TSPAN33, TSPAN4, TSPAN5, TSPAN9, TSPO, TSPOAP1, TSPYL1,
TSPYL2, TSPYL4, TSR1, TSR2, TSR3, TSSC4, TSSK3, TSSK6, TST, TSTD1, TSTD2, TSTD3P, TTBK1, TTBK2, TTC1, TTC12, TTC13, TTC14, TTC16, TTC17, TTC19, TTC21A, TTC21B, TTC22, TTC23,
TTC23L, TTC24, TTC27, TTC28, TTC3, TTC31, TTC32, TTC33, TTC34, TTC38, TTC39A, TTC39B, TTC39C, TTC4, TTC5, TTC6, TTC7A, TTC7B, TTC8, TTC9B, TTC9C, TTF1, TTF2, TTI1, TTI2,
TTK, TTL, TTLL1, TTLL10, TTLL11, TTLL12, TTLL13, TTLL3, TTLL4, TTLL5, TTLL6, TTLL7, TTLL9, TTPA, TTPAL, TTYH1, TTYH2, TTYH3, TUB, TUBA1A, TUBA1B, TUBA1C, TUBA4A, TUBA4B, TUBA8,
TUBAL3, TUBB, TUBB1, TUBB2A, TUBB3, TUBB4A, TUBB4B, TUBB6, TUBD1, TUBG1, TUBG2, TUBGCP2, TUBGCP3, TUBGCP4, TUBGCP6, TUFM, TUFT1, TULP1, TULP2, TULP3, TULP4, TUSC1, TUSC2, TUSC3, TUT1,
TUT4, TUT7, TVP23B, TVP23C, TWF1, TWF2, TWIST1, TWNK, TXK, TXLNA, TXLNB, TXLNG, TXN, TXN2, TXNDC11, TXNDC12, TXNDC15, TXNDC16, TXNDC17, TXNDC2, TXNDC5, TXNDC9, TXNIP, TXNL1, TXNL4A,
TXNRD1, TXNRD2, TXNRD3, TYK2, TYMP, TYMS, TYRO3, TYROBP, TYSND1, TYW1, TYW2, TYW3, TYW5, TZMP1, U2AF1L4, U2AF2, U2SURP, UACA, UAP1, UAP1L1, UBA1, UBA2, UBA3, UBA5, UBA52,
UBA6, UBA7, UBAC1, UBAC2, UBALD1, UBALD2, UBAP1, UBAP2, UBAP2L, UBASH3A, UBASH3B, UBB, UBC, UBE2A, UBE2B, UBE2C, UBE2D1, UBE2D2, UBE2D3, UBE2D4, UBE2E1, UBE2E2, UBE2E3, UBE2F, UBE2F-SCLY,
UBE2G1, UBE2G2, UBE2H, UBE2I, UBE2J1, UBE2J2, UBE2K, UBE2L3, UBE2L5, UBE2L6, UBE2M, UBE2N, UBE2O, UBE2Q1, UBE2Q2, UBE2QL1, UBE2R2, UBE2S, UBE2T, UBE2V1, UBE2V2, UBE2W, UBE2Z, UBE3B, UBE3C,
UBE3D, UBE4A, UBE4B, UBFD1, UBIAD1, UBL3, UBL4A, UBL5, UBL7, UBLCP1, UBN1, UBN2, UBOX5, UBP1, UBQLN1, UBQLN2, UBQLN4, UBR1, UBR2, UBR3, UBR4, UBR5, UBR7, UBTD1, UBTD2,
UBTF, UBXN1, UBXN10, UBXN11, UBXN2A, UBXN2B, UBXN4, UBXN6, UBXN7, UBXN8, UCHL3, UCHL5, UCK2, UCKL1, UCN2, UCP2, UCP3, UEVLD, UFC1, UFD1, UFL1, UFM1, UFSP1, UFSP2, UGCG,
UGDH, UGGT1, UGGT2, UGP2, UGT1A6, UGT2B7, UHRF1, UHRF2, UIMC1, ULBP1, ULBP2, ULBP3, ULK1, ULK2, ULK3, ULK4, UMAD1, UMODL1, UMPS, UNC119, UNC119B, UNC13A, UNC13B, UNC13D, UNC45A,
UNC50, UNC5A, UNC5B, UNC5C, UNC79, UNC93B1, UNG, UNK, UNKL, UPB1, UPF1, UPF2, UPF3A, UPF3B, UPK1A, UPK2, UPK3B, UPK3BL1, UPP1, UPP2, UPRT, UQCC1, UQCC3, UQCC4, UQCC5,
UQCC6, UQCR10, UQCR11, UQCRC1, UQCRC2, UQCRH, UQCRQ, URB1, URB2, URGCP, URGCP-MRPS24, URI1, URM1, UROD, UROS, USB1, USE1, USF1, USF2, USF3, USH1G, USHBP1, USO1, USP1, USP10,
USP11, USP12, USP13, USP14, USP15, USP16, USP19, USP2, USP20, USP21, USP22, USP24, USP25, USP27X, USP28, USP3, USP30, USP31, USP32, USP33, USP34, USP35, USP36, USP37, USP38,
USP39, USP4, USP40, USP41P, USP42, USP43, USP44, USP45, USP46, USP47, USP48, USP49, USP5, USP51, USP53, USP54, USP6NL, USP7, USP8, USP9X, USPL1, UST, UTP11, UTP14A, UTP14C,
UTP15, UTP18, UTP20, UTP23, UTP25, UTP3, UTP4, UTP6, UTRN, UTS2B, UVRAG, UVSSA, UXS1, UXT, VAC14, VAMP1, VAMP2, VAMP3, VAMP4, VAMP5, VAMP7, VAMP8, VANGL1, VANGL2, VAPA,
VAPB, VARS1, VARS2, VASH1, VASH2, VASN, VASP, VAT1, VAT1L, VAV1, VAV2, VAV3, VAX2, VCAM1, VCAN, VCF1, VCF2, VCL, VCP, VCPIP1, VCPKMT, VDAC1, VDAC2, VDAC3, VDR,
VEGFA, VEGFB, VEGFC, VENTX, VEPH1, VEZF1, VEZT, VGF, VGLL1, VGLL4, VHL, VILL, VIM, VIPAS39, VIPR1, VIPR2, VIRMA, VIT, VKORC1, VKORC1L1, VLDLR, VMA12, VMA22, VMAC, VMO1,
VMP1, VNN1, VNN2, VNN3P, VOPP1, VPREB3, VPS11, VPS13A, VPS13B, VPS13C, VPS13D, VPS16, VPS18, VPS25, VPS26A, VPS26B, VPS26C, VPS28, VPS29, VPS33A, VPS33B, VPS35, VPS35L, VPS36, VPS37A,
VPS37B, VPS37C, VPS37D, VPS39, VPS41, VPS45, VPS4A, VPS4B, VPS50, VPS51, VPS52, VPS53, VPS54, VPS72, VPS8, VPS9D1, VRK2, VRK3, VRTN, VSIG10, VSIG10L, VSIG10L2, VSIG4, VSIR, VSNL1,
VSTM2L, VSTM4, VTA1, VTI1A, VTI1B, VWA1, VWA3B, VWA5A, VWA5B1, VWA5B2, VWA7, VWA8, VWDE, VXN, WAC, WAPL, WARS1, WARS2, WAS, WASF1, WASF2, WASHC2A, WASHC2C, WASHC3, WASHC4,
WASHC5, WASL, WBP1, WBP11, WBP1L, WBP2, WBP4, WDCP, WDFY1, WDFY2, WDFY3, WDFY4, WDHD1, WDPCP, WDR1, WDR11, WDR12, WDR13, WDR17, WDR18, WDR19, WDR20, WDR24, WDR25, WDR26,
WDR27, WDR3, WDR31, WDR33, WDR35, WDR36, WDR37, WDR38, WDR4, WDR41, WDR43, WDR44, WDR45, WDR45B, WDR46, WDR47, WDR48, WDR49, WDR5, WDR53, WDR54, WDR55, WDR59, WDR5B, WDR6,
WDR62, WDR64, WDR7, WDR70, WDR73, WDR74, WDR75, WDR76, WDR77, WDR81, WDR82, WDR83, WDR83OS, WDR86, WDR87, WDR89, WDR90, WDR91, WDR93, WDSUB1, WDTC1, WEE1, WFDC10A, WFDC10B, WFDC13,
WFDC2, WFDC3, WFIKKN1, WFS1, WHAMM, WHR1, WHRN, WIPF1, WIPF2, WIPI1, WIPI2, WIZ, WNK1, WNK4, WNT1, WNT10A, WNT10B, WNT2B, WNT3, WNT5B, WNT6, WNT7A, WRAP53, WRAP73, WRNIP1,
WSB1, WSB2, WSCD1, WSCD2, WT1, WTAP, WTIP, WWC1, WWC2, WWC3, WWOX, WWP1, WWP2, WWTR1, XAB2, XAF1, XBP1, XCR1, XDH, XIAP, XK, XKR4, XKR5, XKR6, XKR7,
XKR8, XKR9, XPA, XPNPEP1, XPNPEP2, XPNPEP3, XPO1, XPO4, XPO5, XPO6, XPO7, XPOT, XPR1, XRCC1, XRCC2, XRCC3, XRCC4, XRCC5, XRCC6, XRN1, XRN2, XRRA1, XTBD1, XXYLT1, XYLB,
XYLT1, XYLT2, YAE1, YAF2, YAP1, YARS1, YARS2, YBEY, YBX1, YBX2, YBX3, YDJC, YEATS2, YEATS4, YES1, YIF1A, YIF1B, YIPF1, YIPF2, YIPF3, YIPF4, YIPF5, YIPF6, YIPF7, YJU2,
YJU2B, YKT6, YLPM1, YME1L1, YOD1, YPEL1, YPEL2, YPEL3, YPEL4, YPEL5, YRDC, YTHDC1, YTHDC2, YTHDF1, YTHDF2, YTHDF3, YWHAB, YWHAE, YWHAG, YWHAH, YWHAQ, YWHAZ, YY1, YY1AP1, ZACN,
ZAP70, ZAR1L, ZBBX, ZBED1, ZBED11, ZBED3, ZBED4, ZBED5, ZBED6, ZBED8, ZBED8L, ZBP1, ZBTB1, ZBTB10, ZBTB11, ZBTB12, ZBTB14, ZBTB17, ZBTB18, ZBTB2, ZBTB20, ZBTB21, ZBTB22, ZBTB24, ZBTB25,
ZBTB26, ZBTB3, ZBTB33, ZBTB34, ZBTB35, ZBTB37, ZBTB38, ZBTB39, ZBTB4, ZBTB40, ZBTB41, ZBTB42, ZBTB43, ZBTB44, ZBTB45, ZBTB46, ZBTB47, ZBTB48, ZBTB49, ZBTB5, ZBTB6, ZBTB7A, ZBTB7B, ZBTB7C, ZBTB9,
ZC2HC1A, ZC2HC1C, ZC3H10, ZC3H11A, ZC3H11D, ZC3H12A, ZC3H12C, ZC3H12D, ZC3H13, ZC3H14, ZC3H15, ZC3H18, ZC3H3, ZC3H4, ZC3H6, ZC3H7A, ZC3H7B, ZC3H8, ZC3HAV1, ZC3HAV1L, ZC3HC1, ZCCHC14, ZCCHC17, ZCCHC2, ZCCHC24,
ZCCHC3, ZCCHC4, ZCCHC7, ZCCHC8, ZCCHC9, ZCRB1, ZCWPW1, ZCWPW2, ZDHHC1, ZDHHC12, ZDHHC13, ZDHHC14, ZDHHC16, ZDHHC17, ZDHHC18, ZDHHC2, ZDHHC20, ZDHHC21, ZDHHC23, ZDHHC24, ZDHHC3, ZDHHC4, ZDHHC5, ZDHHC6, ZDHHC7,
ZDHHC9, ZEB1, ZEB2, ZER1, ZFAND1, ZFAND2A, ZFAND2B, ZFAND3, ZFAND4, ZFAND5, ZFAND6, ZFAT, ZFC3H1, ZFHX2, ZFP1, ZFP14, ZFP2, ZFP28, ZFP30, ZFP36, ZFP36L1, ZFP36L2, ZFP37, ZFP62, ZFP64,
ZFP69, ZFP69B, ZFP82, ZFP90, ZFP91, ZFP91-CNTF, ZFP92, ZFPL1, ZFPM1, ZFPM2, ZFR, ZFR2, ZFTA, ZFTRAF1, ZFX, ZFY, ZFYVE1, ZFYVE16, ZFYVE19, ZFYVE21, ZFYVE26, ZFYVE27, ZFYVE28, ZFYVE9, ZG16,
ZG16B, ZGLP1, ZGPAT, ZGRF1, ZHX1, ZHX1-C8orf76, ZHX2, ZIC1, ZIC2, ZKSCAN1, ZKSCAN2, ZKSCAN3, ZKSCAN4, ZKSCAN5, ZKSCAN8, ZMAT1, ZMAT2, ZMAT3, ZMAT5, ZMIZ1, ZMIZ2, ZMPSTE24, ZMYM1, ZMYM2, ZMYM3,
ZMYM4, ZMYM5, ZMYM6, ZMYND10, ZMYND11, ZMYND12, ZMYND15, ZMYND19, ZMYND8, ZNF10, ZNF100, ZNF101, ZNF106, ZNF107, ZNF114, ZNF117, ZNF12, ZNF121, ZNF133, ZNF134, ZNF136, ZNF138, ZNF14, ZNF140, ZNF141,
ZNF142, ZNF143, ZNF146, ZNF148, ZNF155, ZNF16, ZNF160, ZNF165, ZNF174, ZNF175, ZNF18, ZNF180, ZNF181, ZNF182, ZNF184, ZNF185, ZNF189, ZNF19, ZNF195, ZNF197, ZNF2, ZNF20, ZNF200, ZNF202, ZNF205,
ZNF207, ZNF211, ZNF212, ZNF213, ZNF214, ZNF215, ZNF217, ZNF219, ZNF221, ZNF222, ZNF223, ZNF224, ZNF225, ZNF226, ZNF227, ZNF23, ZNF230, ZNF232, ZNF233, ZNF235, ZNF236, ZNF239, ZNF24, ZNF248, ZNF25,
ZNF250, ZNF251, ZNF253, ZNF254, ZNF256, ZNF26, ZNF260, ZNF263, ZNF264, ZNF266, ZNF267, ZNF268, ZNF273, ZNF274, ZNF275, ZNF276, ZNF28, ZNF280A, ZNF280B, ZNF280C, ZNF280D, ZNF281, ZNF282, ZNF284, ZNF286A,
ZNF286B, ZNF287, ZNF292, ZNF296, ZNF3, ZNF300, ZNF304, ZNF311, ZNF316, ZNF317, ZNF318, ZNF319, ZNF32, ZNF320, ZNF321P, ZNF322, ZNF324, ZNF324B, ZNF326, ZNF329, ZNF331, ZNF333, ZNF335, ZNF337, ZNF33A,
ZNF33B, ZNF34, ZNF341, ZNF343, ZNF345, ZNF346, ZNF347, ZNF35, ZNF350, ZNF354A, ZNF354B, ZNF358, ZNF362, ZNF366, ZNF367, ZNF37A, ZNF382, ZNF384, ZNF385A, ZNF391, ZNF394, ZNF395, ZNF396, ZNF397, ZNF398,
ZNF404, ZNF407, ZNF408, ZNF41, ZNF410, ZNF414, ZNF416, ZNF417, ZNF419, ZNF420, ZNF423, ZNF425, ZNF426, ZNF428, ZNF429, ZNF430, ZNF431, ZNF432, ZNF433, ZNF436, ZNF438, ZNF439, ZNF44, ZNF440, ZNF441,
ZNF442, ZNF443, ZNF444, ZNF445, ZNF446, ZNF449, ZNF45, ZNF451, ZNF460, ZNF461, ZNF462, ZNF468, ZNF470, ZNF471, ZNF473, ZNF474, ZNF48, ZNF484, ZNF486, ZNF487, ZNF488, ZNF490, ZNF491, ZNF493, ZNF496,
ZNF497, ZNF500, ZNF501, ZNF503, ZNF506, ZNF507, ZNF510, ZNF511, ZNF511-PRAP1, ZNF512, ZNF512B, ZNF513, ZNF514, ZNF516, ZNF517, ZNF518A, ZNF518B, ZNF519, ZNF521, ZNF524, ZNF525, ZNF526, ZNF527, ZNF529, ZNF530,
ZNF536, ZNF540, ZNF543, ZNF544, ZNF546, ZNF547, ZNF548, ZNF549, ZNF550, ZNF552, ZNF554, ZNF555, ZNF556, ZNF557, ZNF558, ZNF561, ZNF562, ZNF564, ZNF565, ZNF566, ZNF567, ZNF568, ZNF569, ZNF57, ZNF570,
ZNF571, ZNF572, ZNF573, ZNF574, ZNF575, ZNF576, ZNF579, ZNF580, ZNF581, ZNF583, ZNF584, ZNF585B, ZNF586, ZNF587, ZNF587B, ZNF589, ZNF592, ZNF593, ZNF594, ZNF596, ZNF597, ZNF598, ZNF599, ZNF606, ZNF607,
ZNF608, ZNF609, ZNF610, ZNF613, ZNF614, ZNF615, ZNF616, ZNF618, ZNF619, ZNF620, ZNF621, ZNF622, ZNF623, ZNF624, ZNF625, ZNF625-ZNF20, ZNF626, ZNF627, ZNF628, ZNF629, ZNF638, ZNF639, ZNF641, ZNF644, ZNF646,
ZNF649, ZNF652, ZNF653, ZNF654, ZNF655, ZNF664, ZNF665, ZNF667, ZNF668, ZNF669, ZNF670, ZNF670-ZNF695, ZNF671, ZNF672, ZNF674, ZNF678, ZNF680, ZNF682, ZNF683, ZNF684, ZNF687, ZNF688, ZNF689, ZNF691, ZNF692,
ZNF695, ZNF696, ZNF697, ZNF699, ZNF7, ZNF70, ZNF700, ZNF703, ZNF704, ZNF705A, ZNF706, ZNF707, ZNF708, ZNF709, ZNF71, ZNF710, ZNF711, ZNF713, ZNF717, ZNF718, ZNF721, ZNF724, ZNF726, ZNF732, ZNF736,
ZNF737, ZNF74, ZNF740, ZNF746, ZNF747, ZNF749, ZNF75A, ZNF75D, ZNF76, ZNF763, ZNF764, ZNF765, ZNF766, ZNF768, ZNF77, ZNF770, ZNF771, ZNF773, ZNF774, ZNF775, ZNF776, ZNF777, ZNF778, ZNF780A, ZNF781,
ZNF782, ZNF783, ZNF785, ZNF786, ZNF787, ZNF788P, ZNF789, ZNF79, ZNF790, ZNF791, ZNF792, ZNF793, ZNF799, ZNF8, ZNF800, ZNF804A, ZNF805, ZNF808, ZNF81, ZNF813, ZNF816, ZNF821, ZNF823, ZNF829, ZNF83,
ZNF830, ZNF836, ZNF837, ZNF839, ZNF84, ZNF841, ZNF843, ZNF844, ZNF845, ZNF846, ZNF850, ZNF852, ZNF853, ZNF860, ZNF862, ZNF865, ZNF875, ZNF878, ZNF880, ZNF888, ZNF891, ZNF91, ZNF92, ZNF93, ZNFX1,
ZNG1A, ZNHIT1, ZNHIT2, ZNHIT3, ZNHIT6, ZNRD2, ZNRF1, ZNRF2, ZNRF3, ZP1, ZP3, ZPBP, ZPR1, ZRANB2, ZRANB3, ZRSR2, ZSCAN1, ZSCAN10, ZSCAN12, ZSCAN16, ZSCAN18, ZSCAN2, ZSCAN21, ZSCAN22, ZSCAN23,
ZSCAN25, ZSCAN26, ZSCAN29, ZSCAN30, ZSCAN31, ZSCAN32, ZSCAN5A, ZSCAN9, ZSWIM1, ZSWIM2, ZSWIM3, ZSWIM4, ZSWIM5, ZSWIM6, ZSWIM7, ZSWIM8, ZSWIM9, ZUP1, ZW10, ZWILCH, ZWINT, ZXDB, ZXDC, ZYG11A, ZYG11B,
ZYX, ZZEF1, ZZZ3
